# TG(22:2(13Z,16Z)/20:1(11Z)/18:3(9Z,12Z,15Z))

Organism: Homo sapiens
Source: Harmonizome dataset HMDB Metabolites of Enzymes
Set type: metabolite
Association: protein-metabolite associations by manual literature curation
Measurement: association by literature curation

Genes (34):
LIPF, DGAT1, LPL, CD36, PNLIP, CETP, APOE, CES1, PNPLA3, APOC3, PNLIPRP2, LIPE, PNLIPRP1, CPT2, MGLL, SLC27A1, MOGAT3, CEL, LIPG, MTTP, PNPLA4, CPT1A, APOA5, APOA4, PLB1,
DGAT2, LIPA, LIPC, CPT1B, MOGAT1, MOGAT2, APOB, APOA1, P4HB

Link: http://www.hmdb.ca/metabolites/HMDB54454
